Organism: Homo sapiens
Source: Human Protein Atlas

Genes (125):
IGHV3-43, IGHV1-45, IGKC, IGLV1-44, IGKV6-21, IGLJ3, IGKV3D-11, IGLV3-9, IGKV1-27, IGLC1, IGLV2-18, IGKV2D-29, IGLV9-49, IGHV3-74, IGHG3, IGLV7-46, IGHA1, IGKV1-17, IGLV10-54, IGHG2, IGHV3-11, MZB1, IGHV3-30, IGHV3-13, IGKV1-5,
TNFRSF17, IGKV1D-8, IGKJ1, IGHV1-18, IGHV4-4, IGHA2, IGHV3-49, IGHJ3, IGLJ1, IGLV3-27, IGLV3-21, IGLV6-57, IGHV6-1, IGHV1-3, IGHV1-69D, IGHV3-23, IGLV1-36, IGHV2-26, IGKV1-6, IGLV1-51, IGHV3-15, IGLC3, IGLV3-1, IGHV3-66, IGHV3-21,
IGKV1-33, IGHV4-28, IGHV3-72, IGKV3-15, IGHV5-51, IGLV2-14, FCRL5, IGLJ2, IGLV2-11, IGHJ4, IGLV2-23, IGKV1D-33, IGHV3-48, JCHAIN, IGHV4-34, IGKV1D-16, IGKJ3, IGHV1-2, IGKV2-24, IGLV3-19, IGKV2D-24, IGHJ5, IGHJ6, IGHV4-61, IGHV3-7,
IGLV5-45, IGLV4-60, IGLV4-69, IGHV3-20, IGKV3-11, IGKV3-20, IGHV2-5, IGLV1-47, IGHV3-64, IGLV8-61, IGLV3-25, IGHV1-69, IGHV4-59, IGKV3D-15, IGKV3-7, IGHV4-30-2, IGKV2-28, IGKV2-30, IGKV3D-20, IGKV1D-39, IGKV1D-12, IGHV4-39, IGHD, IGKV1-8, IGHG1,
IGHV1-24, IGLV3-10, IGHV3-73, IGKV4-1, IGHV3-33, IGKV1-39, IGKV1-9, IGHV1-58, IGLV1-40, IGHV3-64D, IGKJ5, IGKJ4, IGKJ2, IGLC7, IGHV1-46, IGHM, IGHV3-53, IGHV2-70, IGLC2, IGLV2-8, IGHJ1, IGKV1-16, IGHJ2, IGKV1-12, IGLV7-43

Gene class: Pancreas - Plasma cells (cell type enriched in tissue)
